Transcription factor: KLF2 (KLF transcription factor 2)
Species: Homo sapiens
Database: ChEA3 tissue library, other lower GI
Content: genes co-expressed with the factor in samples of this tissue

Co-expressed genes (300):
NR4A1, CTSG, C11orf96, CCN1, CMA1, DPT, NR4A3, EGR2, RTP5, EGR3, HDC, TPSAB1, HES4, PLXNB3, CH507-42P11.8, FOSB, TDRD10, MAS1L, ITIH5, WNT9A, CSRNP1, AC255361.1, ATF3, NFATC1, JUND,
RP11-761N21.2, PER1, LMNA, RTL3, FGF16, HAS1, MAP3K14, GPR17, DUSP1, GEM, CPA3, EGR1, JUNB, CSF1, PRIMA1, GALR2, ADCYAP1, KDM6B, TRIB1, TNXB, RP11-96J15.1, ZFP36, KCNQ4, AC234582.2, NTM,
TPPP, ITPKB, AOC3, KLF4, SLC8A2, HSPB8, CNGA3, DUSP8, PDLIM3, EBF2, CXCL2, MAFK, C1QTNF3, HMCN2, BTG2, MMP23A, IQCJ-SCHIP1, NTSR1, RNF122, HOXC8, SMYD1, BOC, CCN2, PKD1P1, BHLHE40,
EHBP1L1, EMP1, RCAN1, RHOB, RBPMS2, RP11-438L7.3, PLIN4, CEBPD, ADAMTS14, PCP4L1, ACKR3, RPL6P5, SIGLEC1, MAS1LP1, GAS7, DUSP5, SOCS3, MMP23B, PLEKHG4, ASB2, RP11-64B16.2, PLN, ITGA7, SPEG, C7,
TSPAN18, HOXC6, MRGPRD, NFASC, PI16, IL4R, RPL30P4, PGM5, MIB2, TP53INP2, HMX1, NFKBIA, HBEGF, KCNA1, MCAM, NPAS4, PIM1, TNFAIP3, PLCB2, ARHGAP4, MYH11, IRF2BPL, TSPAN2, JDP2, TSPAN11,
LDHAP4, COL5A3, AQP1, OR2B11, HSPB1P1, FHL1, CSRP1, NR4A2, KDM5D, COL6A2, NPTX1, RALGDS, MEOX1, ATP1A2, ICAM1, APOLD1, RP4-641G12.4, MMP19, LILRB5, DNM1P28, CSF1R, DPYSL3, CD34, BCL3, CRY2,
NPIPA3, PTGIS, CBX7, CCL2, TAMALIN, SACK1D, AC096582.9, SOX10, IL10RA, PECAM1, CDH5, SEMA3B, CEBPB, NFKB2, NGFR, TPSB2, SRF, CYTH1, CCDC9B, TAGLN, SYNPO, METRNL, CCL21, VEGFD, MAP3K8,
DES, MIDEAS, MN1, TNK2, DDX3Y, LIMS2, ADAMTS16, CCDC80, RNF112, PSD, CNN1, MIDN, DMPK, NKX2-3, PDGFB, POSTN, ABHD17A, SLC29A1, GIMAP1-GIMAP5, IGSF9B, IRF1, CLEC2L, DNAJB5, GATA1, MAPK4,
SVIL, EFHD2, CMIP, TNFAIP6, CDH23, FOXF1, CCDC69, CASQ2, PDE1B, TBC1D3K, CPXM2, PKD1, DAAM2, PKD1P6, SHANK3, SPEM2, SMTN, RP11-434H6.2, FCER2, SLC35D3, RP11-641D5.1, PPIAP9, CACNA1C, SOD3, PPP1R12C,
RPL36AP51, THBS4, SORBS1, SFRP2, RLBP1, CAVIN1, TINAGL1, FOS, SMPX, RGS1, CES5A, STAB1, ACACB, KCNH2, TMIE, PXDC1, PIM3, LENG8, DCLK1, AGTR1, PPP1R15A, TUBB2A, SPI1, H1-10, LINGO3,
AKAP17A, VSIR, PDZRN4, PIEZO1, LYVE1, SLITRK3, IL11RA, NLRP1, DPEP1, TMC8, WNT10B, TPM1, MICAL3, GIPC3, SLC18A3, TMEM278, PDZD4, ELN, RP11-958N24.1, MMP28, IRF8, ARHGEF1, RASSF5, RP11-834C11.12, JAM2,
ASPN, DCANP1, NRROS, HELZ2, FTH1P15, FLT4, SIPA1, RP11-309L24.6, RGMA, C1QC, CDC42EP5, ADCY5, CALCOCO1, DGKZ, ESYT2, NRP2, TNS1, CHRM2, SGCE, HRH3, PODN, MYO18A, RASAL3, TNXA, FBRSL1
